LONP2
Homo sapiens, miEAA, NPInter mature

microRNAs (103):
- hsa-miR-106a-3p
- hsa-miR-106b-3p
- hsa-miR-10a-3p
- hsa-miR-1207-3p
- hsa-miR-1251-5p
- hsa-miR-1284
- hsa-miR-129-5p
- hsa-miR-130a-3p
- hsa-miR-130b-3p
- hsa-miR-132-3p
- hsa-miR-1322
- hsa-miR-136-3p
- hsa-miR-138-2-3p
- hsa-miR-141-3p
- hsa-miR-142-3p
- hsa-miR-146b-3p
- hsa-miR-154-3p
- hsa-miR-15a-3p
- hsa-miR-181b-3p
- hsa-miR-186-3p
- hsa-miR-188-3p
- hsa-miR-18a-3p
- hsa-miR-18b-5p
- hsa-miR-190a-5p
- hsa-miR-190b-5p
- hsa-miR-193b-3p
- hsa-miR-199a-5p
- hsa-miR-199b-5p
- hsa-miR-200a-3p
- hsa-miR-20b-3p
- hsa-miR-219a-1-3p
- hsa-miR-223-3p
- hsa-miR-224-5p
- hsa-miR-25-3p
- hsa-miR-26b-3p
- hsa-miR-27b-3p
- hsa-miR-301a-3p
- hsa-miR-301b-3p
- hsa-miR-302a-3p
- hsa-miR-302b-3p
- hsa-miR-302d-3p
- hsa-miR-302e
- hsa-miR-3074-3p
- hsa-miR-30b-3p
- hsa-miR-30c-2-3p
- hsa-miR-30d-3p
- hsa-miR-30e-3p
- hsa-miR-3129-5p
- hsa-miR-3133
- hsa-miR-323a-3p
- hsa-miR-324-3p
- hsa-miR-340-5p
- hsa-miR-346
- hsa-miR-34c-3p
- hsa-miR-361-3p
- hsa-miR-363-5p
- hsa-miR-3666
- hsa-miR-367-3p
- hsa-miR-372-3p
- hsa-miR-373-3p
- hsa-miR-374a-3p
- hsa-miR-376a-3p
- hsa-miR-376b-3p
- hsa-miR-379-3p
- hsa-miR-411-3p
- hsa-miR-4262
- hsa-miR-4269
- hsa-miR-4295
- hsa-miR-4301
- hsa-miR-4328
- hsa-miR-449a
- hsa-miR-449b-3p
- hsa-miR-454-3p
- hsa-miR-498-5p
- hsa-miR-499a-3p
- hsa-miR-505-3p
- hsa-miR-506-3p
- hsa-miR-516b-3p
- hsa-miR-519d-3p
- hsa-miR-520a-5p
- hsa-miR-520b-3p
- hsa-miR-520c-3p
- hsa-miR-520d-5p
- hsa-miR-520e-3p
- hsa-miR-526b-3p
- hsa-miR-532-3p
- hsa-miR-539-5p
- hsa-miR-543
- hsa-miR-548b-3p
- hsa-miR-551b-3p
- hsa-miR-5590-3p
- hsa-miR-577
- hsa-miR-589-3p
- hsa-miR-635
- hsa-miR-6835-3p
- hsa-miR-711
- hsa-miR-885-3p
- hsa-miR-890
- hsa-miR-92a-1-5p
- hsa-miR-92b-3p
- hsa-miR-93-3p
- hsa-miR-933
- hsa-miR-936
